microRNA set: GO0072321 chaperone mediated protein transport
Species: Homo sapiens
Database: miEAA, miRWalk GO mature

microRNAs (13):
- hsa-let-7b-5p
- hsa-miR-124-3p
- hsa-miR-125b-5p
- hsa-miR-1296-5p
- hsa-miR-155-5p
- hsa-miR-16-5p
- hsa-miR-221-3p
- hsa-miR-26b-5p
- hsa-miR-30a-5p
- hsa-miR-31-5p
- hsa-miR-335-5p
- hsa-miR-375-3p
- hsa-miR-98-5p
